Organism: Xenopus laevis
Source: Xenbase phenotype annotations

Genes whose perturbation gives this phenotype (2):
- tmem79.S (transmembrane protein 79 S homeolog): morpholino injection PMID:32924931
- tmem79.L (transmembrane protein 79 L homeolog): morpholino injection PMID:32924931

Phenotype: abnormal convergent extension involved in notochord morphogenesis
Abnormal convergent extension involved in notochord morphogenesis.
Identifier: XPO:0131748
